Organism: Dictyostelium discoideum
Source: Gene Ontology annotations
Aspect: biological process
Evidence codes: IBA biological aspect of ancestor; IEA electronic annotation

Genes annotated directly (5):
- bud32 (BUD32 family protein kinase): involved in, IBA
- DDB_G0267512 (hypothetical protein): involved in, IEA
- DDB_G0274491 (hypothetical protein): involved in, IBA
- DDB_G0278955 (hypothetical protein): involved in, IBA
- DDB_G0291299 (hypothetical protein): involved in, IEA

GO term: tRNA threonylcarbamoyladenosine modification
The attachment of a carbonyl group and a threonine to the amino group of the adenine residue immediately 3' of the anticodon, in tRNAs that decode ANN codons (where N is any base).
Identifier: GO:0002949
Synonyms: t6A biosynthesis; t6A biosynthetic process; t6A tRNA modification; threonylcarbamoyladenosine anabolism; threonylcarbamoyladenosine biosynthesis; threonylcarbamoyladenosine biosynthetic process
Parent terms: is a tRNA modification
